Organism: Mus musculus
Source: TransmiR v3, ChIP-seq

Level 1: binding at a predicted promoter (1):
mmu-mir-101c

Transcription factor: Dlx1 (distal-less homeobox 1)
